Organism: Xenopus laevis
Source: Gene Ontology annotations
Aspect: cellular component
Evidence codes: ISS sequence or structural similarity

Genes annotated directly (1):
- supt4h1.L: part of, ISS

GO term: DSIF complex
A heterodimeric protein complex formed of Spt4 and Spt5 proteins which is expressed in eukaryotes from yeast to man. DSIF is an inhibitory elongation factor that promotes RNA polymerase II transcriptional pausing, but can also stimulate transcriptional elongation under certain conditions, and may play a role in RNA processing via its physical association with mRNA capping enzymes.
Identifier: GO:0032044
Synonyms: 5,6-Dichloro-1-beta-D-ribofuranosylbenzimidazole sensitivity inducing factor complex; DRB sensitivity inducing factor complex; Spt4-Spt5 complex; Spt5-Spt4 complex
Parent terms: is a transcription elongation factor complex
